hereditary spastic paraplegia 18B
Xenopus laevis, Alliance of Genome Resources disease annotations

A hereditary spastic paraplegia 18 that has material basis in homozygous mutation in the ERLIN2 gene on chromosome 8p11.

Identifier: DOID:0070641
Synonyms: autosomal recessive spastic paraplegia 18; autosomal recessive spastic paraplegia 18B; autosomal recessive spastic paraplegia type 18; IDMDC; intellectual disability, motor dysfunction, and joint contractures; spastic paraplegia 18B
Parent terms: is a autosomal recessive disease; is a hereditary spastic paraplegia 18
Evidence codes: IEA electronic annotation

Associated genes (2):
- erlin2.S (ER lipid raft associated 2 S homeolog): implicated via orthology, IEA based on ERLIN2 (Hsa)
- erlin2.L (ER lipid raft associated 2 L homeolog): implicated via orthology, IEA based on ERLIN2 (Hsa)
